# antigen processing and presentation of exogenous peptide antigen via MHC class I (GO:0042590)

Organism: Mus musculus
Source: miEAA, GO Annotations indirect mature

microRNAs (5):
- mmu-miR-365-3p
- mmu-miR-532-5p
- mmu-miR-127-3p
- mmu-miR-511-5p
- mmu-miR-155-5p
